Spheroid body myopathy
Homo sapiens, Orphanet rare diseases and associated genes

Spheroid body myopathy is a rare form of myofibrillar myopathy characterized by predominantly proximal muscle weakness (that could be either non- or slowly progressive), associated with spheroid body inclusions (composed of myofilamentous material within individual muscle fibers) in skeletal muscle biopsy. Presentation is varied and may range from asymptomatic to severe muscle weakness that manifests with absent Achilles reflexes, gait abnormality and/or other motor incapacitations.

Identifier: ORPHA:268129
Parent terms: is a Myotilinopathy

Associated genes (1):
- MYOT (myotilin): disease-causing germline mutation(s), PMID:16380616
